GO term: negative regulation of mitotic chromosome condensation
Species: Canis lupus familiaris
Database: Gene Ontology annotations
Description: Any process that stops, prevents or reduces the frequency, rate or extent of mitotic chromosome condensation.
Identifier: GO:1905213
Parent terms: is a negative regulation of cell cycle process; is a negative regulation of chromosome condensation; is a regulation of mitotic chromosome condensation
Regulates: negatively regulates mitotic chromosome condensation
Aspect: biological process
Evidence codes: IEA electronic annotation

Genes annotated directly (1):
- BAZ1B (bromodomain adjacent to zinc finger domain 1B): involved in, IEA
